positive regulation of cardioblast differentiation
Homo sapiens, Gene Ontology annotations

Any process that activates or increases the frequency, rate or extent of cardioblast differentiation, the process in which a relatively unspecialized mesodermal cell acquires the specialized structural and/or functional features of a cardioblast. A cardioblast is a cardiac precursor cell. It is a cell that has been committed to a cardiac fate, but will undergo more cell division rather than terminally differentiating.

Identifier: GO:0051891
Synonyms: up regulation of cardioblast differentiation; up-regulation of cardioblast differentiation; upregulation of cardioblast differentiation
Parent terms: is a regulation of cardioblast differentiation; is a positive regulation of cardiocyte differentiation; is a positive regulation of stem cell differentiation
Regulates: positively regulates cardioblast differentiation
Aspect: biological process
Evidence codes: IDA direct assay; IEA electronic annotation; ISS sequence or structural similarity

Genes annotated directly (4):
- DHX36 (DEAH-box helicase 36): involved in, ISS; IEA
- NKX2-5 (NK2 homeobox 5): involved in, IEA; ISS PMID:8900537
- TBX5 (T-box transcription factor 5): involved in, IDA PMID:11431700
- TGFB2 (transforming growth factor beta 2): involved in, IDA PMID:15896309
